Organism: Sus scrofa
Source: Gene Ontology annotations
Aspect: molecular function
Evidence codes: IEA electronic annotation

Genes annotated directly: enables, IEA (4):
CSDE1 DHX9 SND1 XPO5

GO term: RISC complex binding
Binding to a RISC complex.
Identifier: GO:1905172
Synonyms: RNA-induced silencing complex binding
Parent terms: is a ribonucleoprotein complex binding
